microRNA: mmu-miR-344d-3p
Species: Mus musculus
Database: DIANA-TarBase v9

Targets supported by HITS-CLIP (2):
Krt16, Taf5l
